phasmid neuron
Caenorhabditis elegans, Alliance of Genome Resources curated wild-type expression

neuron of phasmid sensillum

Identifier: WBbt:0006753
Parent terms: is a ciliated neuron; part of phasmid sensillum
Child terms with annotated genes: PHA (161); PHB (158)

Genes expressed here (176):
- rege-1: (Nematoda Life Stage, in situ reporter) PMID:15338614
- trp-2: (Nematoda Life Stage, in situ reporter) PMID:15338614
- lin-48: (Nematoda Life Stage, in situ reporter) PMID:17244357
- F41E7.9: (Nematoda Life Stage, in situ reporter) PMID:15338614; (Nematoda Life Stage, in situ reporter) PMID:17187676
- frm-8: (Nematoda Life Stage, in situ reporter) PMID:15338614
- abts-1: (Nematoda Life Stage, in situ reporter) PMID:15338614
- sre-31: (Nematoda Life Stage, in situ reporter) PMID:15338614
- pat-2: (Nematoda Life Stage, in situ reporter) PMID:15338614
- sra-39: (Nematoda Life Stage, in situ reporter) PMID:15338614
- srg-7: (Nematoda Life Stage, in situ reporter) PMID:15338614
- rer-1: (Nematoda Life Stage, in situ reporter) PMID:15338614
- gpc-1: (Nematoda Life Stage, in situ reporter) PMID:15338614
- rga-6: (Nematoda Life Stage, in situ reporter) PMID:15338614
- nphp-2: (Nematoda Life Stage, in situ reporter) PMID:15916950; (Nematoda Life Stage, in situ reporter) PMID:22393243; 1 more
- nhr-178: (Nematoda Life Stage, in situ reporter) PMID:17244357
- che-13: (Nematoda Life Stage, in situ reporter) PMID:12651157
- dyf-2: (Nematoda Life Stage, in situ reporter) PMID:15338614
- ufd-3 (PUL domain-containing protein;Ubiquitin fusion degradation protein 3 homolog): (Nematoda Life Stage, in situ reporter) PMID:15338614
- gpa-13: (Nematoda Life Stage, immunohistochemistry) PMID:15342507
- gpx-6: (Nematoda Life Stage, in situ reporter) PMID:15338614
- srab-20: (Nematoda Life Stage, in situ reporter) PMID:15338614
- dyf-13: (Nematoda Life Stage, in situ reporter) PMID:15916950
- srab-11: (Nematoda Life Stage, in situ reporter) PMID:15338614
- scd-2: (Nematoda Life Stage, in situ reporter) PMID:15338614
- rabs-5: (Nematoda Life Stage, in situ reporter) PMID:29572244
- nekl-4: (Nematoda Life Stage, expression assay) PMID:33064774; (Nematoda Life Stage, in situ reporter) PMID:33064774
- ckr-1: (Nematoda Life Stage, in situ reporter) PMID:34766905
- sru-38: (Nematoda Life Stage, in situ reporter) PMID:15338614
- ttll-11: (Nematoda Life Stage, in situ reporter) PMID:29129530
- blmp-1: (Nematoda Life Stage, in situ reporter) PMID:17244357
- prps-1: (Nematoda Life Stage, in situ reporter) PMID:15338614
- osm-5: (Nematoda Life Stage, in situ reporter) PMID:11290289; (Nematoda Life Stage, immunohistochemistry) PMID:11290289
- osta-1: (Nematoda Life Stage, in situ reporter) PMID:23482491
- srt-70: (Nematoda Life Stage, in situ reporter) PMID:15338614
- daf-1: (Nematoda Life Stage, in situ reporter) PMID:10887089
- nhr-258: (Nematoda Life Stage, in situ reporter) PMID:17244357
- srr-4: (Nematoda Life Stage, in situ reporter) PMID:29293491
- lys-1: (Nematoda Life Stage, in situ reporter) PMID:17526726
- srx-110: (Nematoda Life Stage, in situ reporter) PMID:15338614
- bbs-2: (Nematoda Life Stage, in situ reporter) PMID:15338614; (Nematoda Life Stage, in situ reporter) PMID:14520415
- mdt-15: (Nematoda Life Stage, in situ reporter) PMID:15338614
- tsp-6: (Nematoda Life Stage, in situ reporter) PMID:35334227
- srb-3: (Nematoda Life Stage, in situ reporter) PMID:15338614
- shl-1: (Nematoda Life Stage, in situ reporter) PMID:16899454
- rbg-3: (Nematoda Life Stage, in situ reporter) PMID:16054097
- ech-1.2: (Nematoda Life Stage, in situ reporter) PMID:15338614
- osm-6: (Nematoda Life Stage, in situ reporter) PMID:18173744; (Nematoda Life Stage, in situ reporter) PMID:10545497
- nubp-1: (Nematoda Life Stage, in situ reporter) PMID:23807208
- nas-31: (Nematoda Life Stage, in situ reporter) PMID:15338614
- lev-10: (Nematoda Life Stage, in situ reporter) PMID:35585325
- eif-3.H: (Nematoda Life Stage, in situ reporter) PMID:15338614
- dyf-18 (Protein kinase domain-containing protein): (Nematoda Life Stage, in situ reporter) PMID:15916950; (Nematoda Life Stage, in situ reporter) PMID:29655266
- tmem-218: (Nematoda Life Stage, in situ reporter) PMID:26982032
- let-92: (Nematoda Life Stage, in situ reporter) PMID:15338614
- tmc-1: (Nematoda Life Stage, in situ reporter) PMID:29395910
- str-90: (Nematoda Life Stage, in situ reporter) PMID:15338614
- mks-6: (Nematoda Life Stage, in situ reporter) PMID:15916950
- ncx-3: (Nematoda Life Stage, in situ reporter) PMID:23893482
- bbs-1: (Nematoda Life Stage, in situ reporter) PMID:15338614; (Nematoda Life Stage, in situ reporter) PMID:14520415
- srr-3: (Nematoda Life Stage, in situ reporter) PMID:29293491
- F47G4.5: (Nematoda Life Stage, in situ reporter) PMID:26714646
- dyf-5: (Nematoda Life Stage, expression assay) PMID:29655266; (Nematoda Life Stage, in situ reporter) PMID:15338614; 2 more
- irk-1: (Nematoda Life Stage, in situ reporter) PMID:22281198
- rhgf-1: (Nematoda Life Stage, in situ reporter) PMID:14657363
- daf-41: (Nematoda Life Stage, in situ reporter) PMID:25830239
- dmd-5: (Nematoda Life Stage, in situ reporter) PMID:15338614
- istr-1: (Nematoda Life Stage, in situ reporter) PMID:15338614
- ins-2: (Nematoda Life Stage, in situ reporter) PMID:11274053
- srxa-7: (Nematoda Life Stage, in situ reporter) PMID:15338614
- odr-8: (Nematoda Life Stage, in situ reporter) PMID:15338614
- tctn-1: (Nematoda Life Stage, in situ reporter) PMID:26540106
- nphp-1: (Nematoda Life Stage, in situ reporter) PMID:15659564; (Nematoda Life Stage, in situ reporter) PMID:15338614
- osm-10: (Nematoda Life Stage, in situ reporter) PMID:15338614
- F10E9.1: (Nematoda Life Stage, in situ reporter) PMID:21740898
- Y53G8AM.4: (Nematoda Life Stage, in situ reporter) PMID:21740898
- xbx-6: (Nematoda Life Stage, in situ reporter) PMID:15790967
- ift-20: (Nematoda Life Stage, in situ reporter) PMID:15338614
- srx-114: (Nematoda Life Stage, in situ reporter) PMID:15338614
- nex-4: (Nematoda Life Stage, in situ reporter) PMID:15338614
- hsf-1: (Nematoda Life Stage, expression assay) PMID:33392968
- bltp-2: (Nematoda Life Stage, in situ reporter) PMID:15338614
- stam-1 (Signal transducing adapter molecule 1): (Nematoda Life Stage, in situ reporter) PMID:17581863
- hmg-6: (Nematoda Life Stage, in situ reporter) PMID:17244357
- mksr-2: (Nematoda Life Stage, in situ reporter) PMID:15916950
- dylt-2 (Tctex1 domain-containing protein 2): (Nematoda Life Stage, in situ reporter) PMID:15916950; (Nematoda Life Stage, in situ reporter) PMID:15790967; 1 more
- dyf-1: (Nematoda Life Stage, in situ reporter) PMID:15916950
- tub-1: (Nematoda Life Stage, in situ reporter) PMID:15790967
- uggt-1: (Nematoda Life Stage, in situ reporter) PMID:22073243
- sre-43: (Nematoda Life Stage, in situ reporter) PMID:15338614
- tba-5: (Nematoda Life Stage, in situ reporter) PMID:21642982
- srxa-15: (Nematoda Life Stage, in situ reporter) PMID:15338614
- K04F10.2: (Nematoda Life Stage, in situ reporter) PMID:15338614
- srz-1: (Nematoda Life Stage, in situ reporter) PMID:15338614
- R05G6.1: (Nematoda Life Stage, in situ reporter) PMID:15338614
- nhr-57: (Nematoda Life Stage, in situ reporter) PMID:17244357
- osm-3: (Nematoda Life Stage, immunohistochemistry) PMID:9950681
- sre-27 (Serpentine receptor class epsilon-27): (Nematoda Life Stage, in situ reporter) PMID:15338614
- mec-8: (Nematoda Life Stage, in situ reporter) PMID:34875684
- mapk-15: (Nematoda Life Stage, in situ reporter) PMID:29021280
- bris-1: (Nematoda Life Stage, in situ reporter) PMID:15338614
- srab-8: (Nematoda Life Stage, in situ reporter) PMID:15338614
- vrk-1 (Serine/threonine-protein kinase VRK1): (Nematoda Life Stage, in situ reporter) PMID:17174523
- dyrb-1: (Nematoda Life Stage, in situ reporter) PMID:21695221
- hrg-7: (Nematoda Life Stage, in situ reporter) PMID:28581477
- gpa-10: (Nematoda Life Stage, in situ reporter) PMID:15338614
- srh-79: (Nematoda Life Stage, in situ reporter) PMID:15338614
- osm-12: (Nematoda Life Stage, in situ reporter) PMID:14520415
- spg-20: (Nematoda Life Stage, in situ reporter) PMID:15338614
- ric-8: (Nematoda Life Stage, in situ reporter) PMID:15338614; (Nematoda Life Stage, in situ reporter) PMID:17187676
- shc-1: (Nematoda Life Stage, in situ reporter) PMID:15338614
- srh-18: (Nematoda Life Stage, in situ reporter) PMID:15338614
- sra-14: (Nematoda Life Stage, in situ reporter) PMID:15338614
- che-12: (Nematoda Life Stage, expression assay) PMID:26378256; (Nematoda Life Stage, in situ reporter) PMID:18245347
- npr-10: (Nematoda Life Stage, in situ reporter) PMID:34465863
- ifta-2: (Nematoda Life Stage, in situ reporter) PMID:16968739
- aak-2 (5'-AMP-activated protein kinase catalytic subunit alpha-2): (Nematoda Life Stage, in situ reporter) PMID:24516399
- T22D1.3 (CBS domain-containing protein;Inosine-5'-monophosphate dehydrogenase): (Nematoda Life Stage, in situ reporter) PMID:15338614
- srz-45: (Nematoda Life Stage, in situ reporter) PMID:15338614
- klp-11: (Nematoda Life Stage, immunohistochemistry) PMID:9950681
- F59G1.4: (Nematoda Life Stage, in situ reporter) PMID:17174523
- mks-3: (Nematoda Life Stage, in situ reporter) PMID:20150540; (Nematoda Life Stage, in situ reporter) PMID:21740898
- dyf-11: (Nematoda Life Stage, in situ reporter) PMID:18245347; (Nematoda Life Stage, in situ reporter) PMID:18369462; 3 more
- nekl-3: (Nematoda Life Stage, in situ reporter) PMID:15338614
- nhr-4: (Nematoda Life Stage, in situ reporter) PMID:15338614
- che-11: (Nematoda Life Stage, in situ reporter) PMID:15790967
- F55A4.3: (Nematoda Life Stage, in situ reporter) PMID:21740898
- gst-38: (Nematoda Life Stage, in situ reporter) PMID:15338614
- srab-14: (Nematoda Life Stage, in situ reporter) PMID:15338614
- ift-139: (Nematoda Life Stage, in situ reporter) PMID:27515926; (Nematoda Life Stage, in situ reporter) PMID:30293716
- kap-1: (Nematoda Life Stage, immunohistochemistry) PMID:9950681; (Nematoda Life Stage, in situ reporter) PMID:15338614; 1 more
- dgtr-1: (Nematoda Life Stage, in situ reporter) PMID:21611156; (Nematoda Life Stage, in situ reporter) PMID:15338614
- cdkl-1: (Nematoda Life Stage, in situ reporter) PMID:29420175
- avr-14: (Nematoda Life Stage, in situ reporter) PMID:21818319
- ceh-23: (Nematoda Life Stage, in situ reporter) PMID:15539493
- ifta-1: (Nematoda Life Stage, in situ reporter) PMID:15916950; (Nematoda Life Stage, in situ reporter) PMID:17021254
- srh-15: (Nematoda Life Stage, in situ reporter) PMID:15338614
- K12H6.12: (Nematoda Life Stage, in situ reporter) PMID:17244357
- ant-1.4 (ADP/ATP translocase): (Nematoda Life Stage, in situ reporter) PMID:15338614
- srxa-6: (Nematoda Life Stage, in situ reporter) PMID:15338614
- nphp-4: (Nematoda Life Stage, in situ reporter) PMID:15659564; (Nematoda Life Stage, in situ reporter) PMID:16291722
- dao-3 (C-1-tetrahydrofolate synthase, cytoplasmic): (Nematoda Life Stage, in situ reporter) PMID:15338614
- gst-10: (Nematoda Life Stage, in situ reporter) PMID:15338614
- ceh-44: (Nematoda Life Stage, in situ reporter) PMID:15338614
- R144.10: (Nematoda Life Stage, in situ reporter) PMID:15338614
- nhr-20: (Nematoda Life Stage, in situ reporter) PMID:15338614
- klp-13: (Nematoda Life Stage, in situ reporter) PMID:15338614
- osm-1: (Nematoda Life Stage, in situ reporter) PMID:10545497; (Nematoda Life Stage, in situ reporter) PMID:15338614; 1 more
- dmd-3: (Nematoda Life Stage, in situ reporter) PMID:18550714
- nhr-90: (Nematoda Life Stage, in situ reporter) PMID:17244357
- srab-9: (Nematoda Life Stage, in situ reporter) PMID:15338614
- strt-10: (Nematoda Life Stage, in situ reporter) PMID:15338614
- ccep-290: (Nematoda Life Stage, in situ reporter) PMID:26982032
- srd-15: (Nematoda Life Stage, in situ reporter) PMID:15338614
- bbs-8: (Nematoda Life Stage, in situ reporter) PMID:14520415
- Y108G3AL.2: (Nematoda Life Stage, in situ reporter) PMID:15338614
- srb-6: (Nematoda Life Stage, in situ reporter) PMID:15338614
- bbs-5: (Nematoda Life Stage, in situ reporter) PMID:15137946; (Nematoda Life Stage, in situ reporter) PMID:15338614
- tmem-17: (Nematoda Life Stage, in situ reporter) PMID:21740898
- pap-1: (Nematoda Life Stage, in situ reporter) PMID:15338614
- pptr-1: (Nematoda Life Stage, in situ reporter) PMID:15338614
- ift-81: (Nematoda Life Stage, in situ reporter) PMID:17187676
- F55G11.7 (CUB-like domain-containing protein): (Nematoda Life Stage, in situ reporter) PMID:17526726
- epg-6: (Nematoda Life Stage, in situ reporter) PMID:15338614
- arl-13: (Nematoda Life Stage, in situ reporter) PMID:15338614; (Nematoda Life Stage, in situ reporter) PMID:20530210; 2 more
- klp-20: (Nematoda Life Stage, in situ reporter) PMID:15338614
- dyf-6: (Nematoda Life Stage, in situ reporter) PMID:16648645
- svh-5: (Nematoda Life Stage, in situ reporter) PMID:11175356; (Nematoda Life Stage, in situ reporter) PMID:15338614
- tbx-40: (Nematoda Life Stage, in situ reporter) PMID:17244357
- R10F2.5: (Nematoda Life Stage, in situ reporter) PMID:15338614
- srab-12: (Nematoda Life Stage, in situ reporter) PMID:15338614
- tmem-231: (Nematoda Life Stage, in situ reporter) PMID:21740898
- nmgp-1: (adult hermaphrodite Ce, in situ reporter) PMID:34816431
- xbx-3: (Nematoda Life Stage, in situ reporter) PMID:15790967
- aakg-4 (CBS domain-containing protein): (Nematoda Life Stage, in situ reporter) PMID:24516399
- nud-1: (Nematoda Life Stage, in situ reporter) PMID:11685578
- vps-35: (Nematoda Life Stage, in situ reporter) PMID:17174523

Further genes annotated to more specific terms (155):
C33A12.4 srh-142 flp-4 pdf-1 hlh-29 ceh-48 srg-13 nlp-7 ida-1 gcy-17 gpa-18 dmsr-1 srx-97 che-7 tbb-4 gpa-2 pnc-1 lad-2 egl-36 ser-3 glp-1 ceh-74 ceh-41 unc-62 nlp-58
flp-7 mks-5 srh-269 clhm-1 bra-1 nekl-1 inx-13 trak-1 sru-2 sri-5 trpa-1 srp-2 ceh-21 inx-19 srx-105 che-3 Y55D5A.1 odr-4 kqt-3 lite-1 dyf-3 srm-4 acc-2 srh-130 che-2
flp-15 flp-34 str-114 sgk-1 dkf-1 nlp-14 egl-5 srh-218 gpa-3 gpa-6 gpa-15 del-4 pax-3 ncr-1 ceh-13 rgs-3 sru-12 str-84 ceh-20 pkc-1 ceh-82 srw-145 fut-1 srh-211 sul-2
goa-1 qui-1 dop-5 lin-41 gcy-12 ceh-14 snai-1 osm-9 ceh-79 K07C11.10 sru-1 coq-8 mir-234 ceh-38 gpa-9 npr-1 maph-9 srh-74 sri-26 R102.2 dop-6 srb-17 sru-30 gpa-11 sid-3
peli-1 nlp-1 srg-25 arl-6 ceh-30 srd-16 mec-12 unc-103 srv-27 cank-26 srsx-29 unc-9 ceh-89 lin-11 ncs-1 lin-29 gpa-14 ceh-100 eat-4 sru-8 ceh-39 pdf-2 cnx-1 ocr-2 hasp-1
clc-6 zfh-2 ceh-88 myrf-1 exc-7 djr-1.2 tax-6 gpa-1 pdfr-1 amx-1 sri-21 cog-1 arrd-4 npr-5 srh-71 nsy-7 egl-43 ser-4 srd-10 hlh-14 jbts-14 srx-14 srsx-28 mir-124 srm-2
ceh-58 str-52 srh-270 ceh-19 vab-15
